hsa-miR-656
Homo sapiens, Harmonizome dataset TargetScan Predicted Conserved microRNA Targets

microRNA 656. microRNAs (miRNAs) are short (20-24 nt) non-coding RNAs that are involved in post-transcriptional regulation of gene expression in multicellular organisms by affecting both the stability and translation of mRNAs. miRNAs are transcribed by RNA polymerase II as part of capped and polyadenylated primary transcripts (pri-miRNAs) that can be either protein-coding or non-coding. The primary transcript is cleaved by the Drosha ribonuclease III enzyme to produce an approximately 70-nt stem-loop precursor miRNA (pre-miRNA), which is further cleaved by the cytoplasmic Dicer ribonuclease to generate the mature miRNA and antisense miRNA star (miRNA*) products. The mature miRNA is incorporated into a RNA-induced silencing complex (RISC), which recognizes target mRNAs through imperfect base pairing with the miRNA and most commonly results in translational inhibition or destabilization of the target mRNA. The RefSeq represents the predicted microRNA stem-loop. [provided by RefSeq, Sep 2009] (NCBI Entrez Gene Database, 724026)

Link: http://www.targetscan.org/cgi-bin/targetscan/vert_70/targetscan.cgi?mirg=hsa-miR-656
Set type: microRNA
Association: target gene-microRNA associations predicted using conserved miRNA seed sequences
Measurement: association by computational motif search

Genes (721):
WNT7A AHR NEIL3 TMEM161B KRT5 ZBTB18 TSG101 SBDS PDE9A OR2L13 ZFP36 TNFSF4 THAP3 MUC17 KIF13A ALG13 RC3H2 MOSPD1 BDNF WDR44 HS3ST3A1 BICDL1 WIF1 TMEM108 PHC3
CADM4 PLEKHM3 MSANTD3-TMEFF1 TMEFF1 RGCC DUSP1 AFG2A BTF3L4 TMEM178B CEBPA FLT1 ARHGEF11 ATXN2 FAM107B PNPT1 NYAP1 SHANK3 LTN1 HHIP DDX4 CDC42SE2 PRUNE2 SPIRE2 JUNB ADGRB3
TRABD2B IREB2 RUNX3 LDB1 KDM6A SUZ12 IL7 ARHGAP20 TTYH3 CNTN4 TANK ADCYAP1 NFU1 UBALD2 CPEB4 NUAK1 MERTK CYP26A1 RGMB WDR43 HOOK3 NECAP1 MICAL2 BACH2 MCC
NAB1 RAI1 CLDN22 NPR3 ARAP1 CAB39L SEC63 NRP2 NRXN1 PTS VAMP2 PPP1R9B ABCC10 EREG DLL4 NCAPG2 KBTBD2 FEM1C COBLL1 SLC2A4RG RASSF3 ZC3H6 HSD11B1 DMD OLIG2
FMN1 ELAVL4 FAM13B PCDH19 DENND5B H3-3B TEK CD163 SPEN NLK CTLA4 BNIP2 EGR3 RAB11FIP3 TMEM184B RBPMS2 TRAF7 BACH1 DDHD2 TNR FBXO27 STEAP2 HSP90AA1 ARFGEF2 ANKIB1
CDK18 SMAD2 PRDM12 PPP1CB PPP1R12B ARHGAP44 THAP2 SLC7A1 RBM26 KDM2A KLF2 ARID2 KRTAP1-3 PHF21A TRIM39 PTCH1 GAPVD1 UBE2H CRHR1 FBXO34 SINHCAF UTP18 CILK1 SYNGR1 ARHGEF6
BICD2 CCDC88A ZNF280C AKT1 TEC CYP7B1 UVRAG SRSF7 FAM219A PLPP3 ARHGAP6 TRPS1 CDH11 SLC17A8 CCDC170 ABCA5 IKZF4 CACNB2 RPE CYP26B1 MGAT3 NDRG3 NOVA1 NUFIP2 NAA15
LEMD3 GABRA5 SLC13A1 FGFRL1 FAM229B CHML TMEM39A GRIK2 EIF4A2 ZNF217 PURA MFHAS1 CALCR NUS1 RBM38 KCNQ3 FAM131A TRPC3 IGF2BP2 SATB2 ARHGEF1 BRPF3 CUL5 CDKN1B TOB2
HS6ST3 SPRY2 ZC3H14 HOXA7 PDZD2 SAMD8 NOG RBM47 ERBB4 ATP1B4 PHLPP2 ADCY6 CREBBP ZNF275 DLG3 L3MBTL4 FCHO2 MAGI2 TBX5 TACC1 CRKL LUZP4 HOXC4 CHFR PEDS1
CLASP2 U2SURP WDR64 PRRG1 NR4A2 NUDT3 NR4A1 TMEM132D FYB1 RPS10-NUDT3 CDK12 FZD5 PLXNA4 RAP1A KAT2B KRIT1 ARL4C PTPN9 TP53INP2 KIF20B TRAPPC10 NEK7 ALKBH5 EIF2AK4 E2F3
CHL1 PLXNA2 SOX21 ATP13A3 GALNT15 IGF2R TNC ZNF84 USP43 GCNT2 RNF170 STAU2 FKTN HELZ VANGL2 CASZ1 RNF43 FNDC3B GRHL2 ABL2 KLF4 DACT1 BMPR1B C1GALT1 LMNB2
SEC11C MMD LRP4 BTAF1 ZNF236 CRAMP1 TMEM170B SAMD12 PODN ZNF81 ZDHHC20 FRYL PARG BRF2 AGPS IL20RA CEP57L1 GAS7 CHUK PHACTR2 DNAJC21 ARID4B MFSD8 ADGRA2 HAPLN1
MDK IFNG PLEKHB2 RASGEF1B GMPR CSRNP3 ARHGEF33 MXD4 ZFAND5 UBE2G1 KLHL4 CALN1 ZNRF3 KIF3C HIPK1 MTCH2 CEP104 FZD10 TBC1D8 KREMEN1 NLN RBM17 GPR26 SEL1L ATAD2B
COL23A1 SLC6A1 INPP5B GRHL1 DOP1B SEMA3F DCBLD2 LARP1 F3 UQCRB AP1B1 COG5 LPGAT1 COL11A1 SMAD6 CHST12 ACVR1B GDF10 MVB12B SLIT1 METAP1 APLP2 MOSMO OTP LMO7
DLGAP1 NEGR1 AEBP2 SIAH1 PDIA6 C19orf47 PRKAA1 CBL NTN1 RAB6B MICU3 SMAD7 NAPG CHD9 JAZF1 CEP44 AXIN2 PDPK1 NAA25 MSX1 DAGLA CACNA1D MARCHF5 ELOVL2 DOK4
TENM2 SLC9A2 MEGF11 CCNA1 PAQR9 SLC7A14 ZNF319 TSPAN18 PPP1R16B WWC3 UTY ZXDC PPARD PLEC USP12 WSB2 KDR RORA FAM89A APPL2 CDC27 RNF44 GALNT13 ZIC4 SPRTN
CLINT1 RIPOR1 PTPN11 ITGB8 SYT1 RAB5C TRAF6 WBP2 TMED7 XYLT1 TEAD2 STRN LDLRAD2 ARPP19 EDNRB CRLS1 HBEGF ARNT TRERF1 RLF HACE1 GLG1 SH3RF1 PHF8 TIA1
ZNF24 SNCA NYAP2 SPSB1 SPHKAP STARD13 SHB TPST2 ALDH1A3 UBE2B ACSL6 MAPK3 PRR11 MAFK PPHLN1 ASH1L PRKAR1A ATP6V0A2 CHP1 SFRP2 EMILIN2 PPP3R1 ZC3H7B C1orf56 KL
YPEL2 FBXO11 CTTN CCDC88C PDLIM5 DDR1 PHLPP1 MAPK8IP1 RAB21 ERP44 TCERG1L IL13 ZCCHC8 HOXC9 ANGPTL2 SPIRE1 PTPRA RHOBTB3 GNE RAPGEF1 STK39 TAGLN2 GTF2I TNKS2 RYBP
PTPN14 LIMCH1 RUNX1T1 MED12L DNAJC6 EHD1 SBF2 WDR48 EYA4 EPHA1 PTER RRAS2 HNF4G CDC50A STARD3NL GPATCH8 PPP4R3A LIFR BEND4 WDR55 FBXO45 BCOR LMX1A POGZ RASAL2
VGLL4 CAV2 SERINC3 ZBTB7B C1QTNF3 HCN1 DPYSL2 SOX4 METTL15 PMEPA1 PTPN12 ZFP36L1 MICOS10-NBL1 SIX3 PPP3CB SNRK PTPN1 KLHL15 NBL1 CSMD1 KALRN SAMD4A ADAMTS17 ARHGAP29 DPF1
KLF3 SASH1 GPRIN3 MEF2A GDF6 IRS1 UNKL JADE2 SOX9 ARHGAP5 MATN1 PDP2 CAPZA2 MGLL PIK3R1 KIAA1217 MBNL2 KLF8 SNAP25 PDS5A FIGN RIMKLB SRSF1 SORBS1 FRS2
POU2F1 RNF220 LMOD1 MAP4K4 SECISBP2L VCPIP1 SSR1 KIAA1671 AMOTL2 AMOT AGFG2 SERINC5 SFXN1 LIN28A SS18L1 OSBPL11 MLLT6 TGFB2 TRIQK AJAP1 DGKG KDM7A CELSR2 AFF3 NRXN3
COLGALT2 SOX11 RAB7A SDC1 SNX9 CCND1 NRK BMP3 MTF2 TM9SF3 DIP2C TUSC1 C3orf80 OVOL1 ZNF618 KIAA0408 BPNT2 MEF2C GALNT17 CALB1 INTS6 ZEB1 ANTXR2 FOXO1 SBNO2
CRIM1 RNF125 PCDH17 LPCAT2 ATRX OXSR1 PDE7B PCGF3 PCDH7 EFNB2 UBE2D3 ETV1 RNF138 CREBRF SBNO1 HAUS3 ST6GALNAC3 HLF UBE2W TMTC1 KDM5A RRP15 GPC6 ZFP36L2 THRB
GABRB3 ZMIZ1 HDAC4 PRRC1 NUDT12 HCFC2 GARRE1 IL6R NCEH1 PDK3 MEGF10 SRCIN1 RNF111 TOR1AIP2 ZBTB7A PSD3 RHPN2 BCL11A ST3GAL2 SOS1 SH3PXD2A FZD4 NR3C1 ESRRG PELI2
KPNA4 INSR FAM169A DCDC2 CSPG4 CACNA1C CADM2 ZC3H12C ATP2B4 PLEKHA6 ANKRD28 ZBTB21 SPATA13 LYPD6 LARP4 USP46 WWC2 EIF4E3 MEX3A SYNCRIP PTPRD SMLR1 FBXL20 HIC2 LARP4B
EFCAB14 IMPG2 ONECUT2 ZNF704 TIMP3 DCX DDHD1 SNTB1 NF1 BRD3 PRDM16 RAB11A LPP SOX6 TGFA TENM1 TLL2 SOCS4 CCND2 DENND11 PDE4D ESR1 BNC2 KCNJ10 SEC62
ERO1B FOXN3 TAOK1 SNX1 TNS1 SOCS6 SAMD5 KCNN3 ITPRIPL2 PTAR1 KLF6 FUT9 USP37 ARID5B CBX5 ZNF652 SLITRK4 VAPA CCBE1 FLRT2 LSAMP
